Organism: Homo sapiens
Source: Probes & Drugs

Targets (4):
- AURKA (aurora kinase A): inhibitor; biochemical pActivity 10.19
- AURKB (aurora kinase B): inhibitor; biochemical pActivity 7.85
- AURKC (aurora kinase C): inhibitor; biochemical pActivity 7.92
- EPHA2 (EPH receptor A2): biochemical pActivity 6.58

Compound: MK-5108
